Kinase: NEK9 (NIMA related kinase 9)
Species: Homo sapiens
Database: KEA3, Cheng.KSIN library
Content: kinase-substrate interactions compiled by Cheng and colleagues

Substrates (17):
ABI2 ASAP3 BCL3 CBL EIF4ENIF1 GRK5 HCLS1 MDFI MDM2 MLX NEDD1 NEK6 NEK7 PLK1 PPP1R13L VHL ZYX
